Disease: PLIN1-related familial partial lipodystrophy
Species: Homo sapiens
Database: Orphanet rare diseases and associated genes
Description: A rare genetic lipodystrophy characterized by loss of subcutaneous adipose tissue primarily affecting the lower limbs and gluteal region due to a defect in the PLIN1 gene. Associated features of insulin resistance, hepatic steatosis, dyslipidemia, hypertension, axillary acanthosis nigricans and muscular hypertrophy of the lower limbs are typical.
Identifier: ORPHA:280356
Parent terms: is a Familial partial lipodystrophy; is a Rare insulin-resistance syndrome

Associated genes (1):
- PLIN1 (perilipin 1): disease-causing germline mutation(s), PMID:21345103
